# TG(20:0/20:2n6/22:4(7Z,10Z,13Z,16Z))

Organism: Homo sapiens
Source: Harmonizome dataset HMDB Metabolites of Enzymes
Set type: metabolite
Association: protein-metabolite associations by manual literature curation
Measurement: association by literature curation

Genes (34):
- P4HB (prolyl 4-hydroxylase subunit beta)
- CEL (carboxyl ester lipase)
- CPT1B (carnitine palmitoyltransferase 1B)
- APOA4 (apolipoprotein A4)
- CES1 (carboxylesterase 1)
- DGAT1 (diacylglycerol O-acyltransferase 1)
- APOA1 (apolipoprotein A1)
- MOGAT2 (monoacylglycerol O-acyltransferase 2)
- DGAT2 (diacylglycerol O-acyltransferase 2)
- PNLIP (pancreatic lipase)
- APOB (apolipoprotein B)
- MTTP (microsomal triglyceride transfer protein)
- CD36 (CD36 molecule (CD36 blood group))
- APOA5 (apolipoprotein A5)
- LIPE (lipase E, hormone sensitive type)
- SLC27A1 (solute carrier family 27 member 1)
- LIPG (lipase G, endothelial type)
- LIPF (lipase F, gastric type)
- MOGAT3 (monoacylglycerol O-acyltransferase 3)
- APOC3 (apolipoprotein C3)
- LIPA (lipase A, lysosomal acid type)
- LIPC (lipase C, hepatic type)
- LPL (lipoprotein lipase)
- PNPLA4 (patatin like domain 4, phospholipase and triacylglycerol lipase)
- CPT2 (carnitine palmitoyltransferase 2)
- MOGAT1 (monoacylglycerol O-acyltransferase 1)
- CPT1A (carnitine palmitoyltransferase 1A)
- CETP (cholesteryl ester transfer protein)
- MGLL (monoglyceride lipase)
- PNPLA3 (patatin like domain 3, 1-acylglycerol-3-phosphate O-acyltransferase)
- PNLIPRP2 (pancreatic lipase related protein 2 (gene/pseudogene))
- APOE (apolipoprotein E)
- PLB1 (phospholipase B1)
- PNLIPRP1 (pancreatic lipase related protein 1)

Link: http://www.hmdb.ca/metabolites/HMDB45936
